USPL1 (Homo sapiens): relations recorded in MSigDB transcription factor motif sets

USPL1 has its expression controlled by ELK1; FOXO4; GABPA; GABPB2; IRF8; MAZ; PITX2; SP1; SPZ1; TLX2.